Disease: nemaline myopathy 6
Species: Xenopus laevis
Database: Alliance of Genome Resources disease annotations
Description: A nemaline myopathy characterized by autosomal dominant inheritance of childhood onset of slowly progressive proximal muscle weakness, exercise intolerance, and slow movements with stiff muscles that has material basis in heterozygous mutation in the KBTBD13 gene on chromosome 15q22.
Identifier: DOID:0110935
Synonyms: NEM6; nemaline myopathy 6, autosomal dominant
Parent terms: is a autosomal dominant disease; is a nemaline myopathy
Evidence codes: IEA electronic annotation

Associated genes (2):
- kbtbd13.L (kelch repeat and BTB (POZ) domain containing 13 L homeolog): implicated via orthology, IEA based on KBTBD13 (Hsa)
- kbtbd13.S (kelch repeat and BTB (POZ) domain containing 13 S homeolog): implicated via orthology, IEA based on KBTBD13 (Hsa)
